PD180038
Homo sapiens, Probes & Drugs

Targets (9):
- MMP1 (matrix metallopeptidase 1): biochemical pActivity 4.14
- MMP12 (matrix metallopeptidase 12): biochemical pActivity 6.23
- MMP13 (matrix metallopeptidase 13): biochemical pActivity 5.85
- MMP14 (matrix metallopeptidase 14): biochemical pActivity 5.08
- MMP16 (matrix metallopeptidase 16): biochemical pActivity 5.29
- MMP2 (matrix metallopeptidase 2): biochemical pActivity 5.89
- MMP3 (matrix metallopeptidase 3): biochemical pActivity 4.35
- MMP8 (matrix metallopeptidase 8): biochemical pActivity 6.0
- MMP9 (matrix metallopeptidase 9): biochemical pActivity 5.11
